Cell type: Stem cell, Breast, Breast Cancer
Species: Mus musculus
Database: CellMarker 2.0
Cell Ontology: CL:0000034
Papers: Mammary precancerous stem and non-stem cells evolve into cancers of distinct subtypes. Cancer research 2019 (PMID 30401712) | Inducible formation of leader cells driven by CD44 switching gives rise to collective invasion and metastases in luminal breast carcinomas. Oncogene 2019 (PMID 31417182) | Stem cell programs in cancer initiation, progression, and therapy resistance. Theranostics 2020 (PMID 32754274)
Tissue: Breast
Condition: Breast Cancer

Marker genes (4):
- Krt6a (keratin 6A): experiment (PMID 30401712)
- Prom1 (prominin 1): reported as CD133; review (PMID 32754274)
- Nanog (Nanog homeobox): experiment (PMID 31417182)
- Sox2 (SRY (sex determining region Y)-box 2): experiment (PMID 31417182)
